PMC3258366-1471-2164-12-571.nxml--Up-regulation
Homo sapiens, Enrichr library Rummagene signatures

Study: PMC3258366
Set type: gene sets mined from supplementary tables of open-access papers
Resource: https://rummagene.com/

Labelled up (20):
MANSC1, CCK, TMEM116, SOCS1, PLEK2, EPHA3, MYH6, APCDD1, SLC25A4, CARD11, OSGIN1, VPS13B, TWIST2, CDKN2B, PTGS2, CDKN2A, ST3GAL1, MAB21L1, CTHRC1, COLEC10
